Organism: Schizosaccharomyces pombe
Source: PomBase single-locus phenotype annotations

Genes whose perturbation gives this phenotype (16):
- bqt1 (bouquet formation protein Bqt1): bqt1delta (deletion, Other) PMID:17632059
- dhc1 (dynein heavy chain, minus-end directed microtubule motor Dhc1): dhc1-d3 (unknown, Not assayed or wild type, Other) PMID:10366596; dhc1delta (deletion, Other) PMID:20298435; dhc1delta (deletion, Other) PMID:17632059; 1 more
- dic1 (meiotic dynein intermediate chain Dic1): dic1delta (deletion, Other) PMID:20298435
- dli1 (meiotic dynein intermediate light chain Dli1/Dil1): dli1delta (deletion, Other) PMID:20298435
- dmc1 (RecA family recombinase DMC1): dmc1-M194V (amino_acid_mutation, Not assayed or wild type, Other) PMID:18566005
- iss10 (protein Iss10): pir1-SD (amino_acid_mutation, Not assayed or wild type, transcript expression level) PMID:33574613
- kms1 (protein Kms1): kms1-1 (partial_nucleotide_deletion, Not assayed or wild type, Other) PMID:9150257
- mcp6 (horsetail movement protein Hrs1/Mcp6): mcp6delta (deletion, Other) PMID:15654021
- mre11 (Mre11 nuclease): rad32-1 (amino_acid_mutation, Not assayed or wild type, Other) PMID:7885834
- pli1 (SUMO E3 ligase Pli1): pli1delta (deletion, cell growth assay) PMID:19756689
- rap1 (telomere-binding protein Rap1): lot2-s17 (unknown, Not assayed or wild type, Other) PMID:9572142
- rec10: rec10-155::LEU2 (disruption, Not assayed or wild type, cell growth assay) PMID:7586030; rec10-109 (amino_acid_mutation, Not assayed or wild type, cell growth assay) PMID:7586030; rec10-109 (amino_acid_mutation, Not assayed or wild type, cell growth assay) PMID:8299939
- rec11 (meiotic cohesin complex STAG protein Rec11): rec11-10A (amino_acid_mutation, Not assayed or wild type, Other) PMID:25993311; rec11-111 (unknown, Not assayed or wild type, cell growth assay) PMID:8299939
- rec12 (DNA topoisomerase type II (DSB-forming) Rec12/Spo11): rec12delta (deletion, Other) PMID:20123974
- rec14 (Ski complex WD repeat subunit Ski8): rec14-120 (unknown, Not assayed or wild type, Other) PMID:9258671
- taz1 (telomere length regulator): taz1-uv3 (amino_acid_mutation, Not assayed or wild type, Other) PMID:9572142

Further genes annotated to more specific terms (55):
arp5, arp8, atf1, bqt2, bqt3, bqt4, cig1, cig2, crs1, ctp1, dlc1, dlc2, fbh1, fft3, fml1, hhp1, hhp2, hip1, hop1, mcp7, mde2, mek1, meu13, moa1, mug20,
mus81, nap1, nse1, pat1, rad17, rad55, rdh54, rdl1, rec15, rec24, rec25, rec27, rec6, rec7, rec8, rep1, rlp1, rqh1, rrp2, rti1, sfr1, sme2, spo5, ssm4, sty1,
swc2, swi5, swr1, sws1, tht2

Phenotype: decreased meiotic recombination
A cellular process phenotype in which the occurrence of reciprocal meiotic recombination is decreased.
Identifier: FYPO:0000485
Synonyms: reduced meiotic recombination
Parent terms: is a abnormal meiotic recombination
Child terms with annotated genes: decreased intergenic meiotic recombination (36); decreased meiotic recombination at cis-acting homologous chromosome pairing region (1); decreased intragenic meiotic recombination (43); decreased meiotic recombination at CRE promoter (6); decreased meiotic recombination during zygotic meiosis (2); decreased meiotic recombination at hotspot (8)
